Organism: Homo sapiens
Source: miEAA, NPInter mature

microRNAs (3):
hsa-miR-636, hsa-miR-2114-3p, hsa-miR-1909-3p

microRNA set: RAPGEFL1
